Organism: Sus scrofa
Source: Gene Ontology annotations
Aspect: cellular component
Evidence codes: IEA electronic annotation

Genes annotated directly (2):
- GSG1L (GSG1 like): located in, IEA
- MECP2 (methyl-CpG binding protein 2): is active in, IEA

Further genes annotated to more specific terms (214):
RPS13, PLXNC1, ATP1A1, TMEM240, PTPRF, TSC2, LINGO2, CNKSR2, MIB1, GRIN1, GPHN, MPDZ, SAMD14, ITPR1, LRRC4B, NETO1, DNM3, EEF2K, MGLL, SIGMAR1, PPP1R9B, RTN4, CAMK2D, SHISA8, VHL,
SPTBN1, NEURL1, RTN2, GPR158, GRM1, CAP2, EPS8, DLG5, IGSF21, DVL1, GRIK2, CACNG3, GRIA3, CAMK2N1, SLITRK1, TANC1, CASP3, IQSEC2, LIN7A, GRIK3, SLC8A3, PATJ, ARHGEF2, CTNND2, NOS1,
SORCS2, ERBB4, GRIA4, FGF22, SORCS3, SEMA4C, NPTN, FBXO45, LRRC7, RPLP0, TRAPPC4, PLEKHN1, CLSTN3, SHISA7, GRID1, PRR7, ADCY8, PLEKHA5, BAALC, SHISA9, EIF3A, C1QL1, GRM3, LRRTM3, PRICKLE1,
MYO6, DISC1, COMT, RGS14, ADGRB3, SLITRK3, GRIN2D, RNF112, SYNDIG1, ARHGAP32, AKAP5, NTRK2, NEGR1, NETO2, RPS18, RGS9, MPP2, GPER1, IQSEC1, GRIN3A, MAP2, ERBIN, ADAM10, CACNG2, HOMER3,
HOMER1, GRIK5, LRRC4, GRID2IP, FYN, ADGRA1, LRFN2, RPL7, PLXNA4, ADGRB1, SRGAP2, BNIP3, TMEM108, DPYSL2, ROBO2, PSD, DAPK1, ABHD17C, PTK2B, PRKCG, CACNA1C, DLG2, GRID2, RGS7BP, GRIN2B,
VANGL2, ITGB1, UBE3B, CACNG8, CAMK2B, NOTCH1, DMTN, GRM5, BSN, GRIN2C, DNM2, PAK2, LIN7C, C1QL2, CTNNB1, SYN2, ADD1, NTM, PTEN, FAM81A, DBNL, INPP4A, CRTAC1, SYNGAP1, DTNBP1,
PLPPR4, ADD2, SYN3, PICK1, LRFN1, LRRC4C, DAGLA, CAPZB, CACNG7, SRCIN1, SHANK2, DROSHA, SH2D5, LRFN5, YWHAH, ARHGEF9, RPS14, CLSTN2, ELFN2, ADAM22, CACNG4, NGFR, LIN7B, EGLN1, GOPC,
INSYN1, CAMK2A, GRIN3B, HOMER2, RPL6, PTPRO, IQSEC3, DNAJC6, ARHGAP33, SLITRK5, SEMA4B, SHANK1, CRHR1, GRIA1, IGSF9B, ADCY1, GRIN2A, MAP1B, MAP1A, ARHGAP44, RPL38, ANP32E, PAK6, USP50, USP8,
OPCML, NCS1, BCR, ATP2B2, ELFN1, ABHD17B, SCRIB, ABLIM1, DCC, MAPK8IP2, CACNG5, ABHD17A, CAMK2G, DLG1

GO term: asymmetric synapse
A type of synapse occurring between an axon and a dendritic spine or dendritic shaft. Asymmetric synapses, the most abundant synapse type in the central nervous system, involve axons that contain predominantly spherical vesicles and contain a thickened postsynaptic density. Most or all synapses of this type are excitatory.
Identifier: GO:0032279
Synonyms: Gray's type I synapse
Parent terms: is a neuron to neuron synapse
Child terms with annotated genes: postsynaptic density (208); mossy fiber rosette (1); asymmetric, glutamatergic, excitatory synapse (10)
